Organism: Homo sapiens
Source: Rat Genome Database disease ontology annotations
Evidence codes: IAGP association of genotype and phenotype

Genes annotated directly (3):
- TBK1 (TANK binding kinase 1): IAGP from ClinVar PMID:25700176
- TLR3 (toll like receptor 3): IAGP from ClinVar PMID:16199547; IAGP from ClinVar PMID:17434873; IAGP from ClinVar PMID:17576681; 7 more
- UNC93B1 (unc-93B1 regulator of TLR signaling): IAGP from ClinVar; IAGP from ClinVar PMID:16199547; IAGP from ClinVar PMID:16973841; 4 more | susceptibility, IAGP from OMIM

Disease: Herpes Simplex Encephalitis 1
Identifier: DOID:9009070
Synonyms: ENCEPHALOPATHY, ACUTE, INFECTION-INDUCED, SUSCEPTIBILITY TO, 1; HERPES SIMPLEX ENCEPHALITIS, SUSCEPTIBILITY TO, 1; IIAE1
Parent terms: is a Herpes Simplex Encephalitis
